Organism: Homo sapiens
Source: DoRothEA
Confidence scale: A (highest, curated) to E (lowest, predicted from motifs or co-expression)

Confidence A, negative mode of regulation (3):
CCNA1 MACROD1 MUC5AC

Confidence A, positive mode of regulation (35):
RARB, CYP26A1, TNFAIP2, RPTOR, MYC, THBD, PRKCA, HOXA4, PLAAT4, PLAU, TPO, SCD, ETS1, HSD17B2, GPRC5A, HOXA7, RARG, SFTPB, CDKN1A, CXCR5, CRABP2, MAOB, CASP9, NR1I3, HOXB4,
ICAM1, HNF4A, BTG2, PCK1, NRIP1, PLAT, CEBPE, HOXA1, HOXD4, IER3

Transcription factor: RARA (retinoic acid receptor alpha)
